Organism: Drosophila melanogaster
Source: Alliance of Genome Resources disease annotations
Evidence codes: IEA electronic annotation

Associated genes (2):
- Lam (Lamin): implicated via orthology, IEA based on LMNA (Hsa)
- LamC (Lamin C): implicated, CEA (P{hs-LamC.R401K}unspecified) PMID:15965247; CEA (P{UAS-LamC.R564P}unspecified) PMID:37190051; CEA (Df(2R)trix|P{?PTT-GB}LamC<EX187>) PMID:15965247; 3 more | implicated via orthology, IEA based on LMNA (Hsa)

Disease: autosomal dominant Emery-Dreifuss muscular dystrophy 2
An Emery-Dreifuss muscular dystrophy that has material basis in an autosomal dominant mutation of the LMNA gene on chromosome 1q22.
Identifier: DOID:0070247
Synonyms: autosomal dominant limb-girdle muscular dystrophy type 1B; EDMD2; EMD2; Emery Dreifuss muscular dystrophy 2; Emery-Dreifuss muscular dystrophy, autosomal dominant; Hauptmann-Thannhauser muscular dystrophy
Parent terms: is a autosomal dominant limb-girdle muscular dystrophy; is a Autosomal Emery-Dreifuss Muscular Dystrophy
